GO term: lateral attachment of mitotic spindle microtubules to kinetochore
Species: Gallus gallus
Database: Gene Ontology annotations
Description: The cellular process in which sister chromatids become laterally attached to spindle microtubules as part of mitotic metaphase plate congression. Attachment precedes migration along microtubules towards the spindle equator (metaphase plate).
Identifier: GO:0099607
Parent terms: is a attachment of mitotic spindle microtubules to kinetochore
Aspect: biological process
Evidence codes: IEA electronic annotation

Genes annotated directly (1):
- CENPE (centromere protein E): involved in, IEA
